oligodendrocyte development
Danio rerio, Gene Ontology annotations

The process aimed at the progression of an oligodendrocyte over time, from initial commitment of the cell to a specific fate, to the fully functional differentiated cell. An oligodendrocyte is a type of glial cell involved in myelinating the axons in the central nervous system.

Identifier: GO:0014003
Synonyms: oligodendrocyte cell development
Parent terms: is a glial cell development; part of oligodendrocyte differentiation
Child terms with annotated genes: central nervous system myelination (8)
Aspect: biological process
Evidence codes: IGI genetic interaction; IMP mutant phenotype

Genes annotated directly (9):
- abcd1 (ATP binding cassette subfamily D member 1): acts upstream of or within, IMP PMID:28911205 | involved in, IMP PMID:28911205
- adgrg1 (adhesion G protein-coupled receptor G1): acts upstream of or within, IGI with ZFIN:ZDB-GENO-160202-2, ZFIN:ZDB-MRPHLNO-060113-1, ZFIN:ZDB-MRPHLNO-060113-3, ZFIN:ZDB-MRPHLNO-060113-4 PMID:25607772
- hmgcs1 (3-hydroxy-3-methylglutaryl-CoA synthase 1 (soluble)): acts upstream of or within, IMP PMID:24573296
- myrf (myelin regulatory factor): acts upstream of or within, IMP PMID:34544838
- olig1 (oligodendrocyte transcription factor 1): acts upstream of or within, IGI with ZFIN:ZDB-MRPHLNO-050204-2, ZFIN:ZDB-MRPHLNO-100729-1 PMID:19253391
- smo (smoothened, frizzled class receptor): acts upstream of or within, IMP PMID:12167410
- sulf2a (sulfatase 2a): acts upstream of or within positive effect, IMP PMID:33420239
- tmem163a (transmembrane protein 163a): acts upstream of or within, IGI with ZFIN:ZDB-MRPHLNO-221206-1, ZFIN:ZDB-MRPHLNO-221206-2 PMID:35455965
- tmem163b (transmembrane protein 163b): acts upstream of or within, IGI with ZFIN:ZDB-MRPHLNO-221206-1, ZFIN:ZDB-MRPHLNO-221206-2 PMID:35455965

Further genes annotated to more specific terms (7):
- chd7 (chromodomain helicase DNA binding protein 7)
- foxa2 (forkhead box A2)
- il7r (interleukin 7 receptor)
- pard3ab (par-3 family cell polarity regulator alpha, b)
- plp1b (proteolipid protein 1b)
- tenm4 (teneurin transmembrane protein 4)
- znf16l (zinc finger protein 16 like)
